Relations of Homo sapiens RBM4B in curated interaction databases, through Pathway Commons

RBM4B interacts with AATF (BioGRID) [PMID 33961781]; ABT1 (BioGRID) [PMID 33961781]; ACAD9 (BioGRID) [PMID 35831314]; ACLY (BioGRID) [PMID 35831314]; ANGEL2 (IntAct/BioGRID) [PMID 26186194, 28514442]; APC (IntAct/BioGRID) [PMID 20936779]; APP (BioGRID) [PMID 21832049]; ASCC2 (BioGRID) [PMID 33961781]; ASCC3 (BioGRID) [PMID 33961781]; ATN1 (IntAct/BioGRID) [PMID 32296183]; BCAS2 (BioGRID) [PMID 33961781]; BRIX1 (BioGRID) [PMID 26186194, 33961781]; BUD13 (BioGRID) [PMID 33961781]; C1orf35 (BioGRID) [PMID 33961781]; C7orf50 (BioGRID) [PMID 33961781]; CACYBP (BioGRID) [PMID 35831314]; CAPZA1 (BioGRID) [PMID 35831314]; CBX6 (BioGRID) [PMID 26186194]; CCDC137 (BioGRID) [PMID 33961781]; CCDC8 (BioGRID) [PMID 24711643]; CCNF (BioGRID) [PMID 33729478]; CDC5L (BioGRID) [PMID 26186194, 33961781]; CEBPZ (BioGRID) [PMID 33961781]; CEP135 (IntAct) [PMID 35709258]; CHERP (BioGRID) [PMID 33961781].
RBM4B interacts with CIT (BioGRID) [PMID 31586073]; COIL (BioGRID) [PMID 33961781]; CPSF6 (BioGRID) [PMID 35271311]; CTBP1 (IntAct) [PMID 35016035]; CTCF (BioGRID) [PMID 33961781]; CUL3 (IntAct/BioGRID) [PMID 21145461]; DCAF13 (BioGRID) [PMID 33961781]; DDB2 (BioGRID) [PMID 35831314]; DDOST (BioGRID) [PMID 35271311]; DDRGK1 (BioGRID) [PMID 32807901]; DDX10 (BioGRID) [PMID 33961781]; DDX24 (BioGRID) [PMID 33961781]; DDX27 (BioGRID) [PMID 33961781]; DDX31 (BioGRID) [PMID 33961781]; DDX46 (BioGRID) [PMID 33961781]; DDX50 (BioGRID) [PMID 33961781]; DDX54 (BioGRID) [PMID 33961781]; DDX56 (BioGRID) [PMID 33961781]; DHX30 (BioGRID) [PMID 33961781]; DHX36 (BioGRID) [PMID 33961781]; DHX37 (BioGRID) [PMID 33961781]; DIDO1 (BioGRID) [PMID 33961781]; DKC1 (BioGRID) [PMID 33961781]; DNTTIP2 (BioGRID) [PMID 33961781]; DZIP3 (IntAct/BioGRID) [PMID 25416956, 29892012].
RBM4B interacts with ELAVL1 (BioGRID) [PMID 19322201]; EPB41L5 (BioGRID) [PMID 33961781]; EPHA6 (IntAct/BioGRID) [PMID 35384245]; ESR1 (IntAct/BioGRID) [PMID 31527615]; ESR2 (BioGRID) [PMID 29509190]; FAM111A (BioGRID) [PMID 33961781]; FAM120A (BioGRID) [PMID 33961781]; FAM83H (IntAct/BioGRID) [PMID 26186194, 28514442, 33961781]; FANCD2 (BioGRID) [PMID 31180492]; FBXL6 (BioGRID) [PMID 33961781]; FCF1 (IntAct/BioGRID) [PMID 26186194, 28514442]; FTSJ3 (BioGRID) [PMID 26186194, 33961781]; FYTTD1 (BioGRID) [PMID 33961781]; FZR1 (BioGRID) [PMID 33306668]; GABARAPL2 (IntAct) [PMID 20562859]; GAR1 (BioGRID) [PMID 33961781]; GLYR1 (BioGRID) [PMID 33961781]; GNL2 (BioGRID) [PMID 26186194, 33961781]; GPATCH4 (BioGRID) [PMID 33961781]; GTF3C1 (BioGRID) [PMID 33961781]; GTPBP4 (BioGRID) [PMID 33961781]; H2AC20 (BioGRID) [PMID 33961781]; H2AC21 (BioGRID) [PMID 26186194]; HASPIN (IntAct/BioGRID) [PMID 26186194, 28514442, 33961781]; HDLBP (BioGRID) [PMID 36244648].
RBM4B interacts with HELZ (BioGRID) [PMID 33961781]; HELZ2 (BioGRID) [PMID 33961781]; HERC5 (BioGRID) [PMID 33961781]; HJURP (BioGRID) [PMID 33961781]; HNRNPC (BioGRID) [PMID 33961781]; HNRNPK (BioGRID) [PMID 35831314]; HNRNPM (IntAct/BioGRID/HPRD) [PMID 16189514]; HNRNPUL1 (IntAct/BioGRID) [PMID 25416956]; HSCB (IntAct/BioGRID) [PMID 28380382]; IFI16 (BioGRID) [PMID 31665637]; IMP3 (BioGRID) [PMID 26186194, 33961781]; IMP4 (BioGRID) [PMID 33961781]; JUN (IntAct) [PMID 25609649]; KIF14 (BioGRID) [PMID 31586073]; KIF20A (BioGRID) [PMID 31586073]; KLF1 (IntAct/BioGRID) [PMID 32296183]; KNOP1 (BioGRID) [PMID 26186194, 33961781]; KRI1 (BioGRID) [PMID 33961781]; LARP1 (BioGRID) [PMID 33961781]; LIN28A (IntAct) [PMID 34816099]; LTV1 (BioGRID) [PMID 33961781]; MAK16 (BioGRID) [PMID 33961781]; MAP4K2 (BioGRID) [PMID 32640226]; MAP7D1 (BioGRID) [PMID 33961781]; MATR3 (IntAct/BioGRID) [PMID 26496610].
RBM4B interacts with MEPCE (BioGRID) [PMID 33961781]; METTL3 (BioGRID) [PMID 35831314]; MIR21 (BioGRID) [PMID 28431233]; MIR214 (BioGRID) [PMID 28431233]; MIR34B (BioGRID) [PMID 28431233]; MIR9-2 (BioGRID) [PMID 28431233]; MIRLET7B (BioGRID) [PMID 28431233]; MIRLET7C (BioGRID) [PMID 28431233]; MIRLET7D (BioGRID) [PMID 28431233]; MIRLET7G (BioGRID) [PMID 28431233]; MIRLET7I (BioGRID) [PMID 28431233]; MKRN2 (IntAct/BioGRID) [PMID 26186194, 28514442, 33961781]; MPHOSPH10 (BioGRID) [PMID 26186194, 33961781]; MRPS9 (IntAct/HPRD) [PMID 16169070]; MSI1 (BioGRID) [PMID 33961781]; MYBBP1A (BioGRID) [PMID 33961781]; MYC (BioGRID) [PMID 35013218]; MYCN (BioGRID) [PMID 35013218]; MYEF2 (IntAct/BioGRID) [PMID 26186194, 28514442, 33961781]; MYZAP (IntAct/BioGRID/HPRD) [PMID 16169070]; NAT10 (BioGRID) [PMID 33961781]; NFKBID (IntAct/BioGRID) [PMID 32296183]; NGDN (BioGRID) [PMID 33961781]; NIFK (BioGRID) [PMID 33961781]; NIP7 (BioGRID) [PMID 26186194, 33961781].
RBM4B interacts with NKRF (BioGRID) [PMID 33961781]; NLE1 (BioGRID) [PMID 33961781]; NMNAT1 (IntAct/BioGRID) [PMID 26186194, 28514442, 33961781]; NOC2L (BioGRID) [PMID 33961781]; NOC3L (BioGRID) [PMID 33961781]; NOC4L (BioGRID) [PMID 33961781]; NOL10 (BioGRID) [PMID 33961781]; NOL11 (BioGRID) [PMID 33961781]; NOM1 (BioGRID) [PMID 33961781]; NOP16 (BioGRID) [PMID 26186194, 33961781]; NOP53 (BioGRID) [PMID 33961781]; NSA2 (BioGRID) [PMID 33961781]; NSD2 (BioGRID) [PMID 26186194, 33961781]; NUFIP1 (IntAct/BioGRID) [PMID 26186194, 28514442, 33961781]; OBSL1 (BioGRID) [PMID 31343991]; OST4 (BioGRID) [PMID 35271311]; PAK1IP1 (BioGRID) [PMID 33961781]; PDCD11 (BioGRID) [PMID 33961781]; PELP1 (BioGRID) [PMID 33961781]; PHAX (BioGRID) [PMID 33961781]; PKP2 (BioGRID) [PMID 33961781]; PLEKHA4 (BioGRID) [PMID 31091453]; POLR2M (IntAct/BioGRID/HPRD) [PMID 16169070]; POP1 (IntAct/BioGRID) [PMID 26186194, 28514442, 33961781]; POP4 (IntAct/BioGRID) [PMID 26186194, 28514442, 33961781].
RBM4B interacts with PPAN (BioGRID) [PMID 33961781]; PPP1R10 (BioGRID) [PMID 33961781]; PRDM15 (BioGRID) [PMID 33961781]; PRNP (BioGRID) [PMID 36543142]; PRP4K (BioGRID) [PMID 33961781]; PUM3 (BioGRID) [PMID 33961781]; RAF1 (BioGRID) [PMID 36244648]; RBM19 (BioGRID) [PMID 33961781]; RBM34 (BioGRID) [PMID 33961781]; RBM39 (BioGRID) [PMID 28302793]; RBM4 (IntAct/BioGRID) [PMID 26186194, 28514442, 33961781, 35271311]; RBM45 (IntAct/BioGRID) [PMID 26979993]; RBMX2 (BioGRID) [PMID 33961781]; REPIN1 (BioGRID) [PMID 26186194, 33961781]; REXO4 (BioGRID) [PMID 33961781]; RIGI (BioGRID) [PMID 32513696]; RPF1 (BioGRID) [PMID 33961781]; RPF2 (BioGRID) [PMID 33961781]; RPL10A (IntAct/BioGRID) [PMID 28514442]; RPL15 (BioGRID) [PMID 26186194, 33961781]; RPL18 (BioGRID) [PMID 26186194]; RPL26L1 (IntAct/BioGRID) [PMID 26186194, 28514442, 33961781]; RPL29 (BioGRID) [PMID 33961781]; RPL3 (IntAct/BioGRID) [PMID 26186194, 28514442]; RPL36AL (BioGRID) [PMID 33961781].
RBM4B interacts with RPL4 (BioGRID) [PMID 33961781]; RPL5 (IntAct/BioGRID) [PMID 26186194, 28514442]; RPL6 (BioGRID) [PMID 33961781]; RPL7L1 (BioGRID) [PMID 33961781]; RPL8 (BioGRID) [PMID 33961781]; RPLP0 (BioGRID) [PMID 33961781]; RPN2 (BioGRID) [PMID 35271311]; RPP14 (BioGRID) [PMID 33961781]; RPP25 (IntAct/BioGRID) [PMID 26186194, 28514442, 33961781]; RPP25L (BioGRID) [PMID 33961781]; RPP30 (BioGRID) [PMID 33961781]; RPP38 (IntAct/BioGRID) [PMID 26186194, 28514442, 33961781]; RPP40 (IntAct/BioGRID) [PMID 26186194, 28514442, 33961781]; RPS15 (BioGRID) [PMID 33961781]; RPS3A (IntAct/BioGRID) [PMID 26186194, 28514442]; RPS4Y2 (BioGRID) [PMID 33961781]; RRP1 (BioGRID) [PMID 33961781]; RRP12 (BioGRID) [PMID 33961781]; RRP15 (BioGRID) [PMID 33961781]; RRP8 (BioGRID) [PMID 33961781]; RRS1 (BioGRID) [PMID 26186194, 33961781]; RSL24D1 (BioGRID) [PMID 26186194, 33961781]; SAFB (BioGRID) [PMID 33961781]; SFSWAP (BioGRID) [PMID 33961781]; SLTM (BioGRID) [PMID 33961781].
RBM4B interacts with SLX9 (BioGRID) [PMID 33961781]; SMYD1 (IntAct/BioGRID) [PMID 23455924]; SNRPA (IntAct/BioGRID) [PMID 32296183]; SNX2 (BioGRID) [PMID 35831314]; SNX6 (BioGRID) [PMID 35831314]; SON (BioGRID) [PMID 26186194]; SPATS2 (BioGRID) [PMID 33961781]; SPATS2L (BioGRID) [PMID 33961781]; STAU1 (IntAct/BioGRID) [PMID 26186194, 28514442, 33961781]; STAU2 (BioGRID) [PMID 26186194, 33961781]; STK24 (BioGRID) [PMID 36736316]; STK26 (BioGRID) [PMID 36736316]; SUGP2 (BioGRID) [PMID 33961781]; SURF6 (BioGRID) [PMID 33961781]; SUZ12 (BioGRID) [PMID 24457600]; TARBP2 (BioGRID) [PMID 26186194]; TBL3 (BioGRID) [PMID 33961781]; TENT2 (BioGRID) [PMID 33961781]; TENT4B (BioGRID) [PMID 33961781]; TOP1 (BioGRID) [PMID 35271311]; TOP2A (IntAct/BioGRID) [PMID 26186194, 28514442, 33961781]; TRIM67 (BioGRID) [PMID 36215168]; TSGA10IP (IntAct/BioGRID) [PMID 32296183]; TTF1 (BioGRID) [PMID 33961781]; TUBA8 (IntAct/BioGRID) [PMID 26186194, 28514442, 33961781].
RBM4B interacts with TXNRD1 (BioGRID) [PMID 35831314]; U2SURP (BioGRID) [PMID 33961781]; UBR7 (BioGRID) [PMID 35831314]; UPF1 (BioGRID) [PMID 33961781]; UTP14A (BioGRID) [PMID 33961781]; UTP15 (BioGRID) [PMID 33961781]; UTP18 (BioGRID) [PMID 26186194, 33961781]; UTP3 (BioGRID) [PMID 33961781]; UTP4 (BioGRID) [PMID 26186194, 33961781]; WDR3 (BioGRID) [PMID 33961781]; WDR36 (BioGRID) [PMID 33961781]; WDR43 (BioGRID) [PMID 33961781]; WDR74 (BioGRID) [PMID 33961781]; WDR75 (BioGRID) [PMID 33961781]; XRN1 (BioGRID) [PMID 33961781]; YTHDC2 (BioGRID) [PMID 33961781]; ZBTB11 (BioGRID) [PMID 33961781]; ZC3H10 (BioGRID) [PMID 26186194, 33961781]; ZC3H18 (BioGRID) [PMID 33961781]; ZC3H4 (BioGRID) [PMID 33961781]; ZC3HAV1 (BioGRID) [PMID 33961781]; ZCCHC7 (BioGRID) [PMID 33961781]; ZCCHC8 (IntAct/BioGRID) [PMID 26186194, 28514442, 33961781]; ZFP36L1 (IntAct) [PMID 36931259]; ZFR (IntAct/BioGRID) [PMID 26186194, 28514442, 33961781].
RBM4B interacts with ZNF320 (BioGRID) [PMID 33961781]; ZNF324 (IntAct/BioGRID) [PMID 26186194, 28514442]; ZNF512 (BioGRID) [PMID 33961781]; ZNF574 (BioGRID) [PMID 33961781]; ZNF638 (BioGRID) [PMID 33961781]; ZNF668 (BioGRID) [PMID 33961781]; ZNF701 (BioGRID) [PMID 33961781]; ZNF761 (BioGRID) [PMID 33961781]; ZNF770 (BioGRID) [PMID 33961781]; ZNF845 (BioGRID) [PMID 33961781].